# acetate metabolic process

Organism: Candida tropicalis MYA-3404
Source: Gene Ontology annotations
Aspect: biological process
Evidence codes: IEA electronic annotation

The chemical reactions and pathways involving acetate, the anion of acetic acid.

Genes annotated directly (1):
- ACH1 (acetyl-CoA hydrolase): acts upstream of or within, IEA

Identifier: GO:0006083
Synonyms: acetate metabolism
Parent terms: is a monocarboxylic acid metabolic process
